Gene list: 12730682-Table1
Species: Homo sapiens
Database: Harmonizome dataset GeneSigDB Published Gene Signatures
Study: PMID:12730682
Link: http://genesigdb.org/genesigdb/signaturedetail.jsp?signatureId=12730682-Table1
Set type: PubMedID
Association: gene-PubMedID associations by PubMedID of publication reporting gene signature
Measurement: association by data aggregation

Genes (58):
ADORA3, AGR2, ALDOC, BNIP3L, C4BPB, CAVIN1, CDH3, CHST2, CPS1, CRIP1, DNAJB6, EDN2, EMP1, EMP3, ERBB2, FN1, GAS6, GTF3A, H19, HSPB1, IGFBP3, KIFC3, KLHDC3, LGALS1, LPCAT1,
MME, MYL9, NDRG1, NNMT, NPTX2, NR1H2, P4HA2, PCK2, PFKFB3, PFN2, PRDX2, PRR15L, PSMD8, RPL17, RPS10, RRAD, S100A4, S100P, SEC61A1, SLC1A6, SLPI, SPAG1, SPARC, SPINT2, SQLE,
ST3GAL4, STMN3, TAGLN, TGM1, USF2, VIM, WFS1, ZFP36L2
